Organism: Arabidopsis thaliana
Source: Gene Ontology annotations
Aspect: biological process
Evidence codes: IBA biological aspect of ancestor

Genes annotated directly (2):
- AT1G13190 (RNA-binding (RRM/RBD/RNP motifs) family protein): involved in, IBA
- AT5G55670 (RNA-binding (RRM/RBD/RNP motifs) family protein): involved in, IBA

GO term: mRNA alternative polyadenylation
The process of generating multiple mRNA molecules with variable 3'-end length formation from a given pre-mRNA by differential use of cleavage and polyadenylation signals (pA signals).
Identifier: GO:0110104
Parent terms: is a mRNA 3'-end processing
